Organism: Homo sapiens
Source: Enrichr library lncHUB lncRNA Co-Expression
Set type: genes whose expression correlates most with the named gene across public RNA-seq samples
Resource: https://amp.pharm.mssm.edu/lnchub/

Genes (100):
- ACTR3C (actin related protein 3C)
- ADAM20 (ADAM metallopeptidase domain 20)
- AGO2 (argonaute RISC catalytic component 2)
- AGO3 (argonaute RISC catalytic component 3)
- ALG10 (ALG10 alpha-1,2-glucosyltransferase)
- ANKRD12 (ankyrin repeat domain 12)
- ANKRD36 (ankyrin repeat domain 36)
- ANKRD36B (ankyrin repeat domain 36B)
- ANKRD36C (ankyrin repeat domain 36C)
- ANKRD61 (ankyrin repeat domain 61)
- ARL13A (ARF like GTPase 13A)
- ASH1L (ASH1 like histone lysine methyltransferase)
- ATAD2B (ATPase family AAA domain containing 2B)
- ATRX (ATRX chromatin remodeler)
- ATXN1 (ataxin 1)
- ATXN7 (ataxin 7)
- BIRC6 (baculoviral IAP repeat containing 6)
- BRAF (B-Raf proto-oncogene, serine/threonine kinase)
- CCDC7 (coiled-coil domain containing 7)
- CCSER1 (coiled-coil serine rich protein 1)
- CDR1 (cerebellar degeneration related 1)
- CLOCK (clock circadian regulator)
- DIP2C-AS1 (DIP2C antisense RNA 1)
- DNAH14 (dynein axonemal heavy chain 14)
- DSPP (dentin sialophosphoprotein)
- FAM186A (family with sequence similarity 186 member A)
- GCNT7 (glucosaminyl (N-acetyl) transferase family member 7)
- GDAP2 (ganglioside induced differentiation associated protein 2)
- GJA9 (gap junction protein alpha 9)
- GPR52 (G protein-coupled receptor 52)
- GPR82 (G protein-coupled receptor 82)
- HAPSTR1 (HUWE1 associated protein modifying stress responses)
- HELZ (helicase with zinc finger)
- HOOK3 (hook microtubule tethering protein 3)
- INTS6 (integrator complex subunit 6)
- KCNRG (potassium channel regulator)
- KIAA0825 (KIAA0825)
- KMT2C (lysine methyltransferase 2C)
- KMT2E (lysine methyltransferase 2E (inactive))
- LPP (LIM domain containing preferred translocation partner in lipoma)
- MAK (male germ cell associated kinase)
- MAP3K2 (mitogen-activated protein kinase kinase kinase 2)
- MBD5 (methyl-CpG binding domain protein 5)
- MGAT4D (MGAT4 family member D)
- NEBL (nebulette)
- NHLRC2 (NHL repeat containing 2)
- NOTCH2NLA (notch 2 N-terminal like A)
- NUP210L (nucleoporin 210 like)
- OCLM
- PBOV1 (prostate and breast cancer overexpressed 1)
- PHC3 (polyhomeotic homolog 3)
- PHF20L1 (PHD finger protein 20 like 1)
- PLEKHA3 (pleckstrin homology domain containing A3)
- POU5F2 (POU domain class 5, transcription factor 2)
- PUS7L (pseudouridine synthase 7 like)
- RALGAPA1 (Ral GTPase activating protein catalytic subunit alpha 1)
- RBM12B (RNA binding motif protein 12B)
- RC3H1 (ring finger and CCCH-type domains 1)
- SFT2D2 (SFT2 domain containing 2)
- SLC60A2 (solute carrier family 60 member 2)
- SLFN5 (schlafen family member 5)
- SNX13 (sorting nexin 13)
- SPATA31G1 (SPATA31 subfamily G member 1)
- SPDYE1 (speedy/RINGO cell cycle regulator family member E1)
- SPDYE16 (speedy/RINGO cell cycle regulator family member E16)
- SPDYE2 (speedy/RINGO cell cycle regulator family member E2)
- SPDYE2B (speedy/RINGO cell cycle regulator family member E2B)
- SPDYE5 (speedy/RINGO cell cycle regulator family member E5)
- SPDYE6 (speedy/RINGO cell cycle regulator family member E6)
- SPINT4 (serine peptidase inhibitor, Kunitz type 4)
- TAS2R13 (taste 2 receptor member 13)
- TAS2R3 (taste 2 receptor member 3)
- TAS2R30 (taste 2 receptor member 30)
- TAS2R39 (taste 2 receptor member 39)
- TAS2R4 (taste 2 receptor member 4)
- TBL1XR1 (TBL1X/Y related 1)
- TRIM13 (tripartite motif containing 13)
- TVP23C (trans-golgi network vesicle protein 23 homolog C)
- TYW5 (tRNA-yW synthesizing protein 5)
- UBN2 (ubinuclein 2)
- USP45 (ubiquitin specific peptidase 45)
- VMP1 (vacuole membrane protein 1)
- VPS13B (vacuolar protein sorting 13 homolog B)
- WDPCP (WD repeat containing planar cell polarity effector)
- WDR74 (WD repeat domain 74)
- XRN1 (5'-3' exoribonuclease 1)
- ZBTB20 (zinc finger and BTB domain containing 20)
- ZC3H6 (zinc finger CCCH-type containing 6)
- ZDHHC21 (zDHHC palmitoyltransferase 21)
- ZNF124 (zinc finger protein 124)
- ZNF264 (zinc finger protein 264)
- ZNF451 (zinc finger protein 451)
- ZNF460 (zinc finger protein 460)
- ZNF484 (zinc finger protein 484)
- ZNF493 (zinc finger protein 493)
- ZNF678 (zinc finger protein 678)
- ZNF789 (zinc finger protein 789)
- ZNF805 (zinc finger protein 805)
- ZNF891 (zinc finger protein 891)
- ZNF91 (zinc finger protein 91)

Gene list: LINC01209
